# desmopressin

Organism: Homo sapiens
Source: Probes & Drugs

Targets (5):
- AVPR1A (arginine vasopressin receptor 1A): agonist; biochemical pActivity 7.48; cellular pActivity 7.82
- AVPR1B (arginine vasopressin receptor 1B): agonist; biochemical pActivity 5.18; cellular pActivity 8.24
- AVPR2 (arginine vasopressin receptor 2): agonist; drug target
- OXTR (oxytocin receptor): agonist; cellular pActivity 7.14
- PTGS1 (prostaglandin-endoperoxide synthase 1): biochemical pActivity 5.44
